GO term: triacylglycerol lipase activity
Species: Candida tropicalis MYA-3404
Database: Gene Ontology annotations
Description: Catalysis of the reaction: a triacylglycerol + H2O = a diacylglycerol + a fatty acid + H+.
Identifier: GO:0004806
Synonyms: TAG activity; triglyceride lipase activity
Parent terms: is a lipase activity; is a carboxylic ester hydrolase activity
Aspect: molecular function
Evidence codes: IEA electronic annotation

Genes annotated directly: enables, IEA (8):
CTRG_02964, LIP1, CTRG_03885, CTRG_00033, CTRG_02799, ATG15, CTRG_03052, LIP7
